Organism: Homo sapiens
Source: ChEA3 tissue library, fibroblast
Content: genes co-expressed with the factor in samples of this tissue

Co-expressed genes (300):
KIF5C, SCAMP5, DUSP26, KRTAP5-2, BRSK1, MAP3K10, PODXL2, CRY2, CYFIP2, DLX1, TRIL, FAM171A2, APBB1, TTBK1, LRP1B, SLC23A2, DTX3, PCSK1N, ADGRB2, RIMBP2, SBF1, BRINP1, DCLK1, KIF1A, GTPBP1,
ATRNL1, GOLGA2P7, DLX2, SNAP25, RRAGD, DUSP8, HLF, SCRT1, NCAM2, CYP26A1, CLCN4, IRF2BP1, MTCL3, EFNA3, SLC22A17, ADGRB3, KBTBD11, FKBP8, SNAP91, NBL1, CA11, COL25A1, PIK3R1, NRXN2, NRSN1,
CNTN1, PITPNM1, GRM5, ADGRL1, BCL2L1, LMTK3, FOXK1, THSD7A, FAT3, DOCK3, PPM1L, KIDINS220, HERC1, SLC8A3, PCDHAC1, RARB, EGF, PSD, NCAM1, XPR1, NAP1L2, GRIA2, MYT1L, CSRNP3, BMF,
ABCD2, LRRC4B, AKAP8L, CPE, KDM5C, HR, ITM2A, ATP6V0E2, KRTAP5-1, IGFBP2, FOXO6, AC009014.3, ENHO, IGF1, SLC4A10, ITPR1, CPNE4, DDX24, SEPTIN3, HS6ST3, NCOA1, LMTK2, GPRIN3, AEN, FBXL21P,
SPTBN1, DLG2, SLAIN1, PRSS12, GPC5, BRINP2, UBC, RRM2B, CLASP2, LRP3, TMOD2, KIF1B, NBEA, GPR149, INSYN1, RELL2, SPTAN1, BRSK2, SBF2, ZNF609, TMEM100, MATR3, ASTN1, LAPTM4B, THRA,
GTF3C1, CACNA1I, CHST11, TRIM9, NCDN, ATP8A1, CALM3, ANK2, BBC3, LRFN2, TCF20, STMN4, ASPNAT, FBXO21, AC012078.2, CEP85L, KCNJ4, PPFIA3, SUSD4, PEG10, UBR5, PPP2R1A, FAM131B, FBXL19, RUFY3,
EXOC4, R3HDM2P1, BRINP3, NSG2, GAP43, ATF4, ROBO1, KDM5B, CAMK4, ABHD8, BIRC6, LMO1, SMIM10L2B, OGDHL, CHD8, PKN1, DHX30, OLFM3, SYT1, ADCY1, RAX, SNN, MAZ, CTNNB1, RNF40,
KIAA0513, AMBRA1, STRN4, POU2AF3, DIPK1B, SIAH3, MTOR, SPAG6, PPP1R37, RNF220, ATP2B3, ZDHHC11B, ATP6V0A1, KLHDC3, ATP9A, LONP1, KIFC2, MAPK8IP1, ZNF316, SYT11, PLEKHH3, CHD4, CDS2, FBLL1, FAM53B,
EVI5L, AP3D1, RAP1GAP, TUB, KALRN, APC, VOPP1, ZBTB4, BLTP1, WRNIP1, HLA-B, HECTD4, PPARGC1A, RABEP1, SYP, RMND5A, CALB2, IGFALS, SLC7A14, DYNC1H1, SF3B1, PIP4K2B, SUGP2, VPS13D, ZFTRAF1,
SUPT5H, CELF1, NELL2, ARVCF, MYH15, FBXO41, GDF11, ZFAT, FRZB, DYNC1I1, CLTC, TAOK2, SNPH, RP11-3L10.2, ADAM22, ZNF274, BEGAIN, SYNE1, ZSWIM8, EHMT2, CDK5R2, LRBA, RORA, CPLX1, EIF4H,
EEF2, RXFP3, PPFIA2, ZBTB7B, GET3, CNTN5, HLA-A, CDS1, GSR, NSMF, CCNL2P1, SPG11, NGRN, ALKBH5, PPP1R1B, PPP1R9B, ADD1, EEF1A2, RABL6, FZD1, PRRC2B, TMCC2, PNOC, MFN2, ARF3,
SFPQ, FAM184A, JPH3, PDE3A, BCR, LRRC47, TMEM132A, KIF3C, AVL9, RAB3A, YTHDC1, CLPB, CDK5R1, HOXB4, CAND1, DNM3, GIGYF2, HSPA4L, GAK, PTPRT, MAP2, TMEM259, LNX1, MGA, OR11M1P

Transcription factor: ASCL5 (achaete-scute family bHLH transcription factor 5)
